Familial aplasia of the vermis
Homo sapiens, DisGeNET, curated associations

UMLS: C0431399
Class: Disease or Syndrome

Associated genes (30):
- INPP5E (inositol polyphosphate-5-phosphatase E): score 0.78; CTD, GENOMICS_ENGLAND, ORPHANET; 4 papers
- AHI1 (Abelson helper integration site 1): score 0.70; GENOMICS_ENGLAND, ORPHANET; 1 papers
- CPLANE1 (ciliogenesis and planar polarity effector complex subunit 1): score 0.69; GENOMICS_ENGLAND, ORPHANET; 4 papers
- TMEM67 (transmembrane protein 67): score 0.68; GENOMICS_ENGLAND, ORPHANET; 5 papers
- KIAA0586 (KIAA0586): score 0.67; GENOMICS_ENGLAND, ORPHANET; 1 papers
- MKS1 (MKS transition zone complex subunit 1): score 0.66; GENOMICS_ENGLAND, ORPHANET; 2 papers
- PIBF1 (progesterone immunomodulatory binding factor 1): score 0.62; GENOMICS_ENGLAND, ORPHANET; 1 papers
- TCTN1 (tectonic family member 1): score 0.61; CTD, GENOMICS_ENGLAND, ORPHANET; 4 papers
- TCTN2 (tectonic family member 2): score 0.60; GENOMICS_ENGLAND, ORPHANET; 2 papers
- CSPP1 (centrosome and spindle pole associated protein 1): score 0.55; GENOMICS_ENGLAND, ORPHANET; 3 papers
- CEP104 (centrosomal protein 104): score 0.53; GENOMICS_ENGLAND, ORPHANET; 1 papers
- ARMC9 (armadillo repeat containing 9): score 0.52; GENOMICS_ENGLAND, ORPHANET; 1 papers
- CEP41 (centrosomal protein 41): score 0.52; GENOMICS_ENGLAND, ORPHANET; 1 papers
- TMEM237 (transmembrane protein 237): score 0.51; GENOMICS_ENGLAND, ORPHANET; 2 papers
- HYLS1 (HYLS1 centriolar and ciliogenesis associated): score 0.51; GENOMICS_ENGLAND, ORPHANET; 3 papers
- ARL13B (ARF like GTPase 13B): score 0.50; ORPHANET; 1 papers
- RPGRIP1L (RPGRIP1 like): score 0.48; GENOMICS_ENGLAND; 1 papers
- KIAA0753 (KIAA0753): score 0.43; GENOMICS_ENGLAND; 2 papers
- KATNIP (katanin interacting protein): score 0.43; ORPHANET; 1 papers
- TMEM231 (transmembrane protein 231): score 0.43; GENOMICS_ENGLAND; 2 papers
- TMEM216 (transmembrane protein 216): score 0.41; GENOMICS_ENGLAND; 1 papers
- B9D2 (B9 domain containing 2): score 0.41; GENOMICS_ENGLAND; 2 papers
- B9D1 (B9 domain containing 1): score 0.40; ORPHANET; 1 papers
- KIF7 (kinesin family member 7): score 0.34; GENOMICS_ENGLAND; 1 papers
- ARL3 (ARF like GTPase 3): score 0.33; ORPHANET; 1 papers
- CEP120 (centrosomal protein 120): score 0.33; ORPHANET; 1 papers
- TCTN3 (tectonic family member 3): score 0.32; GENOMICS_ENGLAND; 2 papers
- POC1B (POC1 centriolar protein B): score 0.31; GENOMICS_ENGLAND; 2 papers
- FAM149B1 (family with sequence similarity 149 member B1): score 0.31; GENOMICS_ENGLAND; 1 papers
- TMEM138 (transmembrane protein 138): score 0.30; GENOMICS_ENGLAND; 1 papers
